EBP (Homo sapiens): relations recorded in curated interaction databases

EBP interacts with ABCE1 (BioGRID) [PMID 25659154]; ABHD16A (IntAct/BioGRID) [PMID 32296183]; ACTA1 (BioGRID) [PMID 33961781]; ANKRD46 (IntAct/BioGRID) [PMID 32296183]; APLNR (IntAct/BioGRID) [PMID 28514442]; APP (IntAct/BioGRID) [PMID 21832049, 25959826, 26045787]; AQP6 (IntAct/BioGRID) [PMID 32296183]; ARL13B (IntAct/BioGRID) [PMID 32296183]; ARL6IP6 (IntAct/BioGRID) [PMID 32296183]; ARV1 (IntAct/BioGRID) [PMID 32296183]; ATP13A1 (IntAct/BioGRID) [PMID 32296183]; BMP10 (IntAct/BioGRID) [PMID 32296183]; BNIP3 (IntAct/BioGRID) [PMID 32296183]; BSCL2 (IntAct/BioGRID) [PMID 28514442, 33961781]; BTN2A2 (IntAct/BioGRID) [PMID 32296183]; C2 (IntAct/BioGRID) [PMID 32296183]; C2CD2L (IntAct/BioGRID) [PMID 32296183]; C4orf3 (IntAct/BioGRID) [PMID 32296183]; C5 (IntAct/BioGRID) [PMID 32296183]; C5orf46 (IntAct/BioGRID) [PMID 32296183]; CCDC167 (IntAct/BioGRID) [PMID 32296183]; CCL4L1 (IntAct/BioGRID) [PMID 32296183]; CCL4L2 (IntAct/BioGRID) [PMID 32296183]; CD40 (IntAct/BioGRID) [PMID 32296183]; CD69 (IntAct/BioGRID) [PMID 32296183].
EBP interacts with CD81 (IntAct/BioGRID) [PMID 32296183]; CDIPT (IntAct/BioGRID) [PMID 32296183]; CES1 (IntAct) [PMID 32296183]; CFTR (IntAct) [PMID 26618866, 29924966]; CHODL (IntAct/BioGRID) [PMID 32296183]; CLDN19 (BioGRID) [PMID 33961781]; CLDND2 (IntAct/BioGRID) [PMID 32296183]; CREB3 (IntAct/BioGRID) [PMID 25910212]; CREB3L1 (IntAct/BioGRID) [PMID 32296183]; CTBP1 (IntAct) [PMID 31041561]; CYB561 (IntAct/BioGRID) [PMID 32296183]; CYB5B (IntAct/BioGRID) [PMID 32296183]; CYP4F2 (IntAct/BioGRID) [PMID 32296183]; DEFB103A (IntAct/BioGRID) [PMID 32296183]; DEFB103B (IntAct/BioGRID) [PMID 32296183]; DEFB127 (IntAct/BioGRID) [PMID 32296183]; DHCR24 (BioGRID) [PMID 35271311]; DNAJC30 (IntAct/BioGRID) [PMID 32296183]; E2F1 (BIND) [PMID 12808131]; EBPL (HPRD) [PMID 12760743]; EDNRA (IntAct/BioGRID) [PMID 26186194, 28514442, 33961781]; EGLN3 (BioGRID) [PMID 26972000]; EHHADH (IntAct) [PMID 32296183]; ELAVL1 (BioGRID) [PMID 19322201]; ELOVL5 (BioGRID) [PMID 34079125].
EBP interacts with EMC6 (IntAct/BioGRID) [PMID 32296183]; EMP1 (IntAct/BioGRID) [PMID 32296183]; ENO1 (BioGRID) [PMID 22658674]; ERG28 (IntAct/BioGRID) [PMID 32296183]; ERGIC1 (BioGRID) [PMID 34079125]; ERGIC3 (IntAct/BioGRID) [PMID 32296183]; ESRRG (BIND/BioGRID) [PMID 15604093]; FA2H (IntAct/BioGRID) [PMID 32296183]; FAM209A (IntAct/BioGRID) [PMID 32296183]; FAXDC2 (IntAct/BioGRID) [PMID 32296183]; FCER1G (BioGRID) [PMID 32296183]; FETUB (IntAct/BioGRID) [PMID 32296183]; FFAR1 (BioGRID) [PMID 33961781]; FIS1 (IntAct/BioGRID) [PMID 32296183]; FKBP8 (IntAct/BioGRID) [PMID 32296183]; FUNDC2 (IntAct/BioGRID) [PMID 32296183]; FXYD3 (IntAct/BioGRID) [PMID 32296183]; FXYD6 (IntAct/BioGRID) [PMID 32296183]; FZD10 (IntAct/BioGRID) [PMID 28514442, 33961781]; GIMAP1 (IntAct/BioGRID) [PMID 32296183]; GIMAP5 (IntAct/BioGRID) [PMID 32296183]; GJB2 (IntAct/BioGRID) [PMID 32296183]; GJB6 (IntAct/BioGRID) [PMID 32296183]; GJD3 (BioGRID) [PMID 34079125]; GLP1R (BioGRID) [PMID 28597972].
EBP interacts with GNAI2 (IntAct/BioGRID) [PMID 28514442]; GNB1L (HPRD) [PMID 15268862]; GOSR2 (IntAct/BioGRID) [PMID 32296183]; GPR152 (IntAct/BioGRID) [PMID 32296183]; GPR17 (BioGRID) [PMID 33961781]; GPR21 (IntAct/BioGRID) [PMID 28514442, 33961781]; GPR52 (IntAct/BioGRID) [PMID 26186194, 28514442]; GYPA (IntAct) [PMID 32296183]; GYPB (IntAct/BioGRID) [PMID 28514442]; HMOX2 (IntAct/BioGRID) [PMID 32296183]; HSCB (IntAct/BioGRID) [PMID 28380382]; HSD17B11 (BioGRID) [PMID 34079125]; HSD17B13 (IntAct/BioGRID) [PMID 32296183]; HSP90B1 (IntAct/BioGRID) [PMID 26496610]; HTR3A (IntAct/BioGRID) [PMID 28514442]; IER3IP1 (IntAct/BioGRID) [PMID 32296183]; INSIG2 (IntAct/BioGRID) [PMID 32296183]; ISG15 (IntAct) [PMID 26259872]; JAGN1 (IntAct/BioGRID) [PMID 32296183]; KDSR (BioGRID) [PMID 33961781]; LDLRAD1 (IntAct/BioGRID) [PMID 32296183]; LEMD1 (IntAct/BioGRID) [PMID 32296183]; LPCAT2 (IntAct/BioGRID) [PMID 32296183]; LRP10 (IntAct/BioGRID) [PMID 32296183]; LRRC59 (IntAct/BioGRID) [PMID 32296183].
EBP interacts with LRRK2 (IntAct) [PMID 31046837]; LTC4S (IntAct/BioGRID) [PMID 32296183]; LYPD3 (IntAct/BioGRID) [PMID 28514442]; MFSD6 (IntAct/BioGRID) [PMID 32296183]; MFSD8 (IntAct/BioGRID) [PMID 28514442]; MITF (IntAct/BioGRID) [PMID 21988832]; MMP14 (IntAct/BioGRID) [PMID 32296183]; MOV10 (BioGRID) [PMID 22658674]; MS4A13 (IntAct/BioGRID) [PMID 32296183]; MTNR1B (IntAct/BioGRID) [PMID 26514267]; MTOR (HPRD) [PMID 15268862, 15718470]; NAT8 (IntAct/BioGRID) [PMID 32296183]; NCSTN (IntAct/BioGRID) [PMID 26496610]; NDUFA3 (IntAct/BioGRID) [PMID 32296183]; NDUFB11 (IntAct/BioGRID) [PMID 32296183]; NEU1 (IntAct/BioGRID) [PMID 32296183]; NINJ1 (IntAct/BioGRID) [PMID 32296183]; NINJ2 (IntAct/BioGRID) [PMID 32296183]; NKG7 (IntAct/BioGRID) [PMID 32296183]; NRM (IntAct) [PMID 32296183]; NXF1 (BioGRID) [PMID 22658674]; ODF4 (IntAct/BioGRID) [PMID 32296183]; OPTN (BioGRID) [PMID 33545068]; ORMDL1 (IntAct/BioGRID) [PMID 32296183]; ORMDL2 (IntAct/BioGRID) [PMID 32296183].
EBP interacts with ORMDL3 (IntAct/BioGRID) [PMID 32296183]; OTOP3 (IntAct/BioGRID) [PMID 32296183]; OTULINL (BioGRID) [PMID 31056421]; P2RY12 (IntAct/BioGRID) [PMID 26186194, 28514442, 33961781]; PANX1 (BioGRID) [PMID 34079125]; PLLP (IntAct/BioGRID) [PMID 32296183]; PLP2 (IntAct/BioGRID) [PMID 32296183]; PLPP6 (IntAct/BioGRID) [PMID 32296183]; PMP22 (IntAct/BioGRID) [PMID 32296183]; PNLIPRP1 (IntAct/BioGRID) [PMID 32296183]; PTK2 (IntAct/BioGRID) [PMID 30021884]; PTPN9 (IntAct/BioGRID) [PMID 32296183]; PVR (IntAct/BioGRID) [PMID 32296183]; RAF1 (BioGRID) [PMID 36244648]; RB1CC1 (BioGRID) [PMID 34226595]; REEP5 (IntAct/BioGRID) [PMID 28514442]; RNF152 (IntAct/BioGRID) [PMID 32296183]; RNF4 (BioGRID) [PMID 29180619]; RPN1 (BioGRID) [PMID 34079125]; RTP2 (IntAct/BioGRID) [PMID 32296183]; RUSF1 (IntAct/BioGRID) [PMID 32296183]; SACM1L (IntAct/BioGRID) [PMID 32296183]; SAP30 (IntAct/BioGRID) [PMID 26496610]; SCAMP4 (IntAct/BioGRID) [PMID 32296183]; SEC22B (IntAct/BioGRID) [PMID 32296183].
EBP interacts with SERP1 (IntAct/BioGRID) [PMID 32296183]; SERP2 (IntAct/BioGRID) [PMID 32296183]; SFXN3 (IntAct) [PMID 32296183]; SFXN5 (IntAct/BioGRID) [PMID 32296183]; SHMT2 (BioGRID) [PMID 22658674]; SLC18A2 (BioGRID) [PMID 33961781]; SLC2A12 (IntAct/BioGRID) [PMID 28514442]; SLC30A8 (IntAct) [PMID 32296183]; SLC35A4 (IntAct) [PMID 32296183]; SLC35G1 (IntAct/BioGRID) [PMID 32296183]; SLC38A7 (IntAct) [PMID 32296183]; SLC3A2 (IntAct/BioGRID) [PMID 32296183]; SLC41A2 (IntAct/BioGRID) [PMID 32296183]; SLC48A1 (IntAct) [PMID 32296183]; SLC6A15 (IntAct/BioGRID) [PMID 28514442]; SMAGP (IntAct/BioGRID) [PMID 32296183]; SMCO4 (IntAct/BioGRID) [PMID 32296183]; SMIM1 (IntAct/BioGRID) [PMID 32296183]; SMIM3 (IntAct/BioGRID) [PMID 32296183]; SNORC (IntAct/BioGRID) [PMID 32296183]; STOM (IntAct/BioGRID) [PMID 27173435]; STX12 (IntAct/BioGRID) [PMID 32296183]; STX1B (IntAct/BioGRID) [PMID 32296183]; STX5 (IntAct/BioGRID) [PMID 32296183]; STX6 (IntAct/BioGRID) [PMID 32296183].
EBP interacts with STX7 (IntAct/BioGRID) [PMID 32296183]; STX8 (IntAct/BioGRID) [PMID 32296183]; SYNGR1 (IntAct/BioGRID) [PMID 32296183]; SYNJ2BP (IntAct/BioGRID) [PMID 32296183]; SYS1 (IntAct/BioGRID) [PMID 32296183]; TAF1 (BIND) [PMID 12808131]; TBC1D20 (IntAct/BioGRID) [PMID 32296183]; TCTN2 (IntAct/BioGRID) [PMID 26638075]; TCTN3 (IntAct/BioGRID) [PMID 26638075]; TGOLN2 (BioGRID) [PMID 35696571]; THBD (IntAct/BioGRID) [PMID 32296183]; TIMM23 (IntAct/BioGRID) [PMID 32296183]; TIPARP (BioGRID) [PMID 35439318]; TLCD1 (IntAct/BioGRID) [PMID 32296183]; TLCD4 (IntAct/BioGRID) [PMID 32296183]; TM4SF20 (IntAct/BioGRID) [PMID 28514442]; TMBIM6 (IntAct/BioGRID) [PMID 32296183]; TMEM100 (IntAct/BioGRID) [PMID 32296183]; TMEM106B (BioGRID) [PMID 33545068]; TMEM11 (IntAct/BioGRID) [PMID 32296183]; TMEM120A (IntAct) [PMID 32296183]; TMEM120B (IntAct/BioGRID) [PMID 32296183]; TMEM140 (IntAct/BioGRID) [PMID 32296183]; TMEM147 (IntAct/BioGRID) [PMID 32296183]; TMEM14B (IntAct/BioGRID) [PMID 32296183].
EBP interacts with TMEM14C (IntAct/BioGRID) [PMID 32296183]; TMEM167B (IntAct/BioGRID) [PMID 32296183]; TMEM199 (IntAct/BioGRID) [PMID 32296183]; TMEM203 (IntAct/BioGRID) [PMID 32296183]; TMEM208 (IntAct/BioGRID) [PMID 32296183]; TMEM218 (IntAct/BioGRID) [PMID 32296183]; TMEM222 (IntAct/BioGRID) [PMID 32296183]; TMEM229B (IntAct/BioGRID) [PMID 32296183]; TMEM239 (IntAct/BioGRID) [PMID 32296183]; TMEM242 (IntAct/BioGRID) [PMID 32296183]; TMEM243 (IntAct/BioGRID) [PMID 32296183]; TMEM254 (IntAct/BioGRID) [PMID 32296183]; TMEM31 (BioGRID) [PMID 32296183]; TMEM42 (IntAct/BioGRID) [PMID 32296183]; TMEM51 (IntAct/BioGRID) [PMID 32296183]; TMEM60 (IntAct/BioGRID) [PMID 32296183]; TMEM65 (IntAct/BioGRID) [PMID 32296183]; TMEM86A (IntAct/BioGRID) [PMID 32296183]; TMEM86B (IntAct/BioGRID) [PMID 32296183]; TMEM97 (IntAct/BioGRID) [PMID 32296183]; TMIE (BioGRID) [PMID 32296183]; TPCN2 (IntAct/BioGRID) [PMID 28514442]; TRARG1 (BioGRID) [PMID 32296183]; TREX1 (IntAct/BioGRID) [PMID 32296183]; TRIM67 (BioGRID) [PMID 36215168].
EBP interacts with TRO (IntAct/BioGRID) [PMID 30021884]; TSNARE1 (IntAct/BioGRID) [PMID 32296183]; TSPAN15 (BioGRID) [PMID 33961781]; TSPAN6 (BioGRID) [PMID 33961781]; TSPO2 (IntAct/BioGRID) [PMID 32296183]; TTYH1 (BioGRID) [PMID 33961781]; UBE2J1 (IntAct/BioGRID) [PMID 32296183]; UBIAD1 (IntAct/BioGRID) [PMID 32296183]; UNC50 (IntAct/BioGRID) [PMID 32296183]; UNC93B1 (IntAct/BioGRID) [PMID 32296183]; USE1 (IntAct/BioGRID) [PMID 32296183]; VAMP1 (IntAct/BioGRID) [PMID 32296183]; VAMP2 (IntAct/BioGRID) [PMID 32296183]; VAMP3 (IntAct/BioGRID) [PMID 32296183]; VAMP4 (IntAct/BioGRID) [PMID 32296183]; VAPA (IntAct/BioGRID) [PMID 32296183]; VAPB (IntAct/BioGRID) [PMID 32296183]; VIPR1 (IntAct/BioGRID) [PMID 28514442]; VIPR2 (IntAct/BioGRID) [PMID 28514442, 33961781]; VIRMA (BioGRID) [PMID 29507755]; VKORC1 (BioGRID) [PMID 21103663]; WLS (IntAct) [PMID 28734904, 31286866]; YIF1A (IntAct/BioGRID) [PMID 32296183]; YIPF1 (IntAct/BioGRID) [PMID 32296183]; YIPF4 (IntAct/BioGRID) [PMID 32296183].
EBP interacts with YIPF6 (IntAct/BioGRID) [PMID 32296183]; ZDHHC24 (IntAct/BioGRID) [PMID 32296183]; ZFPL1 (IntAct/BioGRID) [PMID 32296183]; ZNF598 (BioGRID) [PMID 28685749].